Organism: Mus musculus
Source: miEAA, miRTarBase mature

microRNAs (7):
- mmu-miR-1195
- mmu-miR-3089-5p
- mmu-miR-15a-5p
- mmu-miR-3082-5p
- mmu-miR-665-3p
- mmu-miR-706
- mmu-miR-804

microRNA set: Slc27a1
